Organism: Canis lupus familiaris
Source: Gene Ontology annotations
Aspect: biological process
Evidence codes: IEA electronic annotation; ISS sequence or structural similarity

Genes annotated directly (3):
- HEXA (hexosaminidase subunit alpha): involved in, IEA
- HEXB (hexosaminidase subunit beta): involved in, IEA
- IDUA (alpha-L-iduronidase): involved in, IEA; ISS

GO term: dermatan sulfate proteoglycan catabolic process
The chemical reactions and pathways resulting in the breakdown of dermatan sulfate proteoglycans, which consist of a core protein linked to a dermatan sulfate glycosaminoglycan. The dermatan sulfate chain is composed of the repeating disaccharide unit beta-(1,4)-D-hexuronic acid-beta-(1,3)-N-acetyl-D-galactosamine. The former can be a mixture of sulfated and nonsulfated D-glucuronic and L-iduronic acids and the latter can be O-sulfated.
Identifier: GO:0030209
Synonyms: chondroitin sulfate B catabolic process; chondroitin sulfate B catabolism; dermatan sulfate breakdown; dermatan sulfate catabolism; dermatan sulfate degradation; dermatan sulphate catabolic process
Parent terms: is a proteoglycan catabolic process; is a dermatan sulfate proteoglycan metabolic process
